GO term: CRLF-CLCF1 complex
Species: Homo sapiens
Database: Gene Ontology annotations
Description: A heterodimeric protein complex that is composed of cardiotrophin-like cytokine factor 1 (product of the CLCF1 gene) and cytokine receptor-like factor 1 (product of the CRLF gene) and is secreted into the extracellular space. The CRLF-CLCF1 complex is a ligand for the ciliary neurotrophic factor (CNTF) receptor complex.
Identifier: GO:0097058
Parent terms: is a extracellular protein-containing complex
Aspect: cellular component
Evidence codes: IBA biological aspect of ancestor; IDA direct assay

Genes annotated directly (2):
- CLCF1 (cardiotrophin like cytokine factor 1): part of, IDA PMID:10966616; IDA PMID:11294841; IBA
- CRLF1 (cytokine receptor like factor 1): part of, IDA PMID:10966616; IDA PMID:11294841; IBA
